Organism: Canis lupus familiaris
Source: Gene Ontology annotations
Aspect: biological process
Evidence codes: IEA electronic annotation

Genes annotated directly (1):
- GLS (glutaminase): involved in, IEA

GO term: L-glutamate biosynthetic process
The chemical reactions and pathways resulting in the formation of L-glutamate, the L enantiomer anion of 2-aminopentanedioic acid.
Identifier: GO:0097054
Synonyms: L-glutamate anabolism; L-glutamate biosynthesis; L-glutamate formation; L-glutamate synthesis
Parent terms: is a glutamate metabolic process; is a glutamate family amino acid biosynthetic process; is a dicarboxylic acid biosynthetic process
